PMC10225639-Table 4.XLSX-RAC Signaling-2000-2022 QIAGEN All Rights Reserved AKT1
Homo sapiens, Enrichr library Rummagene kinases

Study: PMC10225639
Set type: gene sets mined from supplementary tables of open-access papers
Resource: https://rummagene.com/

Genes (37):
- ABI2 (abl interactor 2)
- ACTR2 (actin related protein 2)
- ACTR3 (actin related protein 3)
- ANK1 (ankyrin 1)
- ARPC1A (actin related protein 2/3 complex subunit 1A)
- ARPC2 (actin related protein 2/3 complex subunit 2)
- ARPC3 (actin related protein 2/3 complex subunit 3)
- ARPC4 (actin related protein 2/3 complex subunit 4)
- ARPC5 (actin related protein 2/3 complex subunit 5)
- ARPC5L (actin related protein 2/3 complex subunit 5 like)
- BAIAP2 (BAR/IMD domain containing adaptor protein 2)
- CFL1 (cofilin 1)
- CFL2 (cofilin 2)
- CYFIP1 (cytoplasmic FMR1 interacting protein 1)
- IQGAP2 (IQ motif containing GTPase activating protein 2)
- KRAS (KRas proto-oncogene, GTPase)
- MAP2K1 (mitogen-activated protein kinase kinase 1)
- MAP2K4 (mitogen-activated protein kinase kinase 4)
- MAPK1 (mitogen-activated protein kinase 1)
- MRAS (muscle RAS oncogene homolog)
- NCKAP1 (NCK associated protein 1)
- PAK1 (p21 (RAC1) activated kinase 1)
- PAK5 (p21 (RAC1) activated kinase 5)
- PI4KA (phosphatidylinositol 4-kinase alpha)
- PIP4K2A (phosphatidylinositol-5-phosphate 4-kinase type 2 alpha)
- PIP4K2B (phosphatidylinositol-5-phosphate 4-kinase type 2 beta)
- PIP4K2C (phosphatidylinositol-5-phosphate 4-kinase type 2 gamma)
- PIP5K1C (phosphatidylinositol-4-phosphate 5-kinase type 1 gamma)
- PTK2B (protein tyrosine kinase 2 beta)
- RAC1 (Rac family small GTPase 1)
- RALA (RAS like proto-oncogene A)
- RAP1A (RAP1A, member of RAS oncogene family)
- RAP1B (RAP1B, member of RAS oncogene family)
- RAP1BL (RAP1B like (pseudogene))
- RAP2B (RAP2B, member of RAS oncogene family)
- RHOA (ras homolog family member A)
- WASF1 (WASP family member 1)
